# brachyolmia-amelogenesis imperfecta syndrome

Organism: Xenopus tropicalis
Source: Alliance of Genome Resources disease annotations
Evidence codes: IEA electronic annotation

A syndrome characterized by skeletal dysplasia (broad ilia, elongated femoral necks with coxa valga, scoliosis), mild platyspondyly, short trunked short stature, and amelogenesis imperfecta that has material basis in autosomal recessive inheritance of homozygous or compound heterozygous mutation in the latent transforming growth factor beta binding protein 3 gene (LTBP3) on chromosome 11q13.

Associated genes (1):
- ltbp3 (latent transforming growth factor beta binding protein 3): implicated via orthology, IEA based on LTBP3 (Hsa), Ltbp3 (Mmu)

Identifier: DOID:0090143
Synonyms: DASS; dental anomalies and short stature; platyspondyly with amelogenesis imperfecta; selective tooth agenesis 6; skeletal dysplasia with amelogenesis imperfecta and platyspondyly; STHAG6
Parent terms: is a brachyolmia; is a autosomal recessive disease; is a amelogenesis imperfecta; is a syndrome
